Naive thymic NKT17 cell, Thymus
Mus musculus, CellMarker 2.0

Cell Ontology: CL:0000084
Papers: Syndecan-1 identifies and controls the frequency of IL-17-producing naive natural killer T (NKT17) cells in mice. European journal of immunology 2015 (PMID 26300525)
Tissue: Thymus
Condition: normal

Marker genes (1):
- Sdc1 (syndecan 1): experiment (PMID 26300525)
